Set: CREB1
Organism: Homo sapiens
Source: Harmonizome dataset Hub Proteins Protein-Protein Interactions
Set type: hub protein
Association: protein-hub protein associations from aggregated protein-protein interaction data
Measurement: association by data aggregation
cAMP responsive element binding protein 1. This gene encodes a transcription factor that is a member of the leucine zipper family of DNA binding proteins. This protein binds as a homodimer to the cAMP-responsive element, an octameric palindrome. The protein is phosphorylated by several protein kinases, and induces transcription of genes in response to hormonal stimulation of the cAMP pathway. Alternate splicing of this gene results in two transcript variants encoding different isoforms. [provided by RefSeq, Jul 2008] (NCBI Entrez Gene Database, 1385)
Link: http://www.ncbi.nlm.nih.gov/gene/1385

Genes (119):
- ABL1 (ABL proto-oncogene 1, non-receptor tyrosine kinase)
- AKT1 (AKT serine/threonine kinase 1)
- ATF1 (activating transcription factor 1)
- ATF2 (activating transcription factor 2)
- ATF6 (activating transcription factor 6)
- ATF7IP (activating transcription factor 7 interacting protein)
- ATM (ATM serine/threonine kinase)
- ATR (ATR checkpoint kinase)
- BARX2 (BARX homeobox 2)
- BRCA1 (BRCA1 DNA repair associated)
- BRD10 (bromodomain containing 10)
- CAMK1 (calcium/calmodulin dependent protein kinase I)
- CAMK2A (calcium/calmodulin dependent protein kinase II alpha)
- CAMK2B (calcium/calmodulin dependent protein kinase II beta)
- CAMK2D (calcium/calmodulin dependent protein kinase II delta)
- CAMK2G (calcium/calmodulin dependent protein kinase II gamma)
- CAMK4 (calcium/calmodulin dependent protein kinase IV)
- CARM1 (coactivator associated arginine methyltransferase 1)
- CCDC6 (coiled-coil domain containing 6)
- CEBPB (CCAAT enhancer binding protein beta)
- CHD3 (chromodomain helicase DNA binding protein 3)
- CHD8 (chromodomain helicase DNA binding protein 8)
- CIITA (class II major histocompatibility complex transactivator)
- CREB1 (cAMP responsive element binding protein 1)
- CREBBP (CREB binding lysine acetyltransferase)
- CREM (cAMP responsive element modulator)
- CRTC1 (CREB regulated transcription coactivator 1)
- CSNK1A1 (casein kinase 1 alpha 1)
- CSNK2A1 (casein kinase 2 alpha 1)
- DACH1 (dachshund family transcription factor 1)
- DYRK1A (dual specificity tyrosine phosphorylation regulated kinase 1A)
- DYRK3 (dual specificity tyrosine phosphorylation regulated kinase 3)
- EDF1 (endothelial differentiation related factor 1)
- EP300 (EP300 lysine acetyltransferase)
- ERG28 (ergosterol biosynthesis 28 homolog)
- FHL2 (four and a half LIM domains 2)
- FHL3 (four and a half LIM domains 3)
- FHL5 (four and a half LIM domains 5)
- GDNF (glial cell derived neurotrophic factor)
- GLI2 (GLI family zinc finger 2)
- GSK3A (glycogen synthase kinase 3 alpha)
- GSK3B (glycogen synthase kinase 3 beta)
- GTF2A1 (general transcription factor IIA subunit 1)
- GTF2B (general transcription factor IIB)
- GTF2F2 (general transcription factor IIF subunit 2)
- H3C2 (H3 clustered histone 2)
- HDAC1 (histone deacetylase 1)
- HDAC2 (histone deacetylase 2)
- HDAC8 (histone deacetylase 8)
- HIPK2 (homeodomain interacting protein kinase 2)
- HIPK3 (homeodomain interacting protein kinase 3)
- HNF1B (HNF1 homeobox B)
- HPS6 (HPS6 biogenesis of lysosomal organelles complex 2 subunit 3)
- JUN (Jun proto-oncogene, AP-1 transcription factor subunit)
- KAT5 (lysine acetyltransferase 5)
- KCNIP3 (potassium voltage-gated channel interacting protein 3)
- MAP3K8 (mitogen-activated protein kinase kinase kinase 8)
- MAPK14 (mitogen-activated protein kinase 14)
- MAPKAPK2 (MAPK activated protein kinase 2)
- MED15 (mediator complex subunit 15)
- MEIS1 (Meis homeobox 1)
- MITF (melanocyte inducing transcription factor)
- MTF2 (metal response element binding transcription factor 2)
- MYC (MYC proto-oncogene, bHLH transcription factor)
- MYOD1 (myogenic differentiation 1)
- NOTCH2 (notch receptor 2)
- NR3C1 (nuclear receptor subfamily 3 group C member 1)
- PDX1 (pancreatic and duodenal homeobox 1)
- PIAS1 (protein inhibitor of activated STAT 1)
- POGZ (pogo transposable element derived with ZNF domain)
- POU2F1 (POU class 2 homeobox 1)
- POU5F1 (POU class 5 homeobox 1)
- PPP1CA (protein phosphatase 1 catalytic subunit alpha)
- PPP1CC (protein phosphatase 1 catalytic subunit gamma)
- PPP2R5C (protein phosphatase 2 regulatory subunit B'gamma)
- PPP3R1 (protein phosphatase 3 regulatory subunit B, alpha)
- PRKACA (protein kinase cAMP-activated catalytic subunit alpha)
- PRKCB (protein kinase C beta)
- PRKCE (protein kinase C epsilon)
- PRKD1 (protein kinase D1)
- PRKG1 (protein kinase cGMP-dependent 1)
- PRKG2 (protein kinase cGMP-dependent 2)
- RAB1A (RAB1A, member RAS oncogene family)
- RBBP4 (RB binding protein 4, chromatin remodeling factor)
- RECQL5 (RecQ like helicase 5)
- RFX3 (regulatory factor X3)
- RNF111 (ring finger protein 111)
- RPS6KA1 (ribosomal protein S6 kinase A1)
- RPS6KA2 (ribosomal protein S6 kinase A2)
- RPS6KA3 (ribosomal protein S6 kinase A3)
- RPS6KA4 (ribosomal protein S6 kinase A4)
- RPS6KA5 (ribosomal protein S6 kinase A5)
- SGK1 (serum/glucocorticoid regulated kinase 1)
- SGK2 (serum/glucocorticoid regulated kinase 2)
- SGK3 (serum/glucocorticoid regulated kinase family member 3)
- SMARCA4 (SWI/SNF related BAF chromatin remodeling complex subunit ATPase 4)
- SMARCA5 (SNF2 related chromatin remodeling ATPase 5)
- SOX9 (SRY-box transcription factor 9)
- SREBF2 (sterol regulatory element binding transcription factor 2)
- SRF (serum response factor)
- SUMO1 (small ubiquitin like modifier 1)
- SUZ12 (SUZ12 polycomb repressive complex 2 subunit)
- TAF1 (TATA-box binding protein associated factor 1)
- TAF4 (TATA-box binding protein associated factor 4)
- THRA (thyroid hormone receptor alpha)
- TOX4 (TOX high mobility group box family member 4)
- TP53 (tumor protein p53)
- TRIM22 (tripartite motif containing 22)
- TSSK4 (testis specific serine kinase 4)
- UBE2I (ubiquitin conjugating enzyme E2 I)
- ULK2 (unc-51 like autophagy activating kinase 2)
- VIM (vimentin)
- YY1 (YY1 transcription factor)
- ZHX1 (zinc fingers and homeoboxes 1)
- ZMYM2 (zinc finger MYM-type containing 2)
- ZNF35 (zinc finger protein 35)
- ZNF436 (zinc finger protein 436)
- ZNF451 (zinc finger protein 451)
- ZNF92 (zinc finger protein 92)
